Organism: Xenopus laevis
Source: Gene Ontology annotations
Aspect: biological process
Evidence codes: ISS sequence or structural similarity

Genes annotated directly (1):
- sox9.S (SRY-box 9 S homeolog): acts upstream of or within, ISS

GO term: growth plate cartilage chondrocyte growth
The growth of a growth plate cartilage chondrocyte, where growth contributes to the progression of the chondrocyte over time from one condition to another.
Identifier: GO:0003430
Synonyms: growth plate cartilage chondrocyte hypertrophy
Parent terms: is a chondrocyte hypertrophy; is a developmental growth involved in morphogenesis; part of growth plate cartilage chondrocyte development
